Foxo1
Mus musculus (genes given as human orthologs), Harmonizome dataset JASPAR Predicted Mouse Transcription Factor Targets 2025

forkhead box O1. This gene belongs to the forkhead family of transcription factors which are characterized by a distinct forkhead domain. The specific function of this gene has not yet been determined; however, it may play a role in myogenic growth and differentiation. Translocation of this gene with PAX3 has been associated with alveolar rhabdomyosarcoma. [provided by RefSeq, Jul 2008] (NCBI Entrez Gene Database, 2308)

Link: https://ncbi.nlm.nih.gov/gene/56458
Set type: transcription factor
Association: target gene-transcription factor associations predicted using known transcription factor binding site motifs
Measurement: association by computational motif search

Genes (2500):
SPIN2B, VN1R5, SYCP3, PRAMEF7, DEFA6, PRL, H2AL3, OR8K3, OR4C15, OR5P2, IFNA7, ZNF34, TAS2R14, ALYREF, KRTAP4-5, OR5B3, OR4A16, SSX4B, EIF1AY, FBXW12, ZNF429, OR8G5, CLDN34, MRGPRX1, SPOP,
CYP3A5, KRTAP10-11, OR5H15, CSTA, OAS1, KRTAP4-3, OR5AN1, OR5T2, KRTAP13-3, SLCO1A2, KLRC1, OR2AG2, OR8H3, OR7G2, OR10AG1, SULT2A1, OR2T5, HSD3B1, PCDHB5, OR14A2, MNDA, GBP6, SERPINA3, CES1, SIRPB1,
MSANTD5, OR14C36, MAGEA10, OR52R1, OR10A3, OR4B1, GZMB, GIMAP6, OR4D10, AOC1, OR5D3, OR52N2, RNASE3, PLSCR1, OR2H1, SERPINB9, POTEA, LY6S, CHIA, OR8D1, OR7E24, CES2, OR10H2, GSDMC, RBMY1D,
TAS2R13, OR52P1, FPR2, H2BC13, SERPINB3, OR3A1, ZNF780A, CYP4F12, NLRP9, OR7G1, NLRP4, CWC22, MAGEB18, ZNF845, RAB18, MMP12, ANG, TAS2R10, OR4X2, SLC22A9, VN1R4, CYP2A7, SGO2, TRIM5, ACOT1,
POT1, OR2Y1, OR6C76, OR7D4, MMP1, OR5L1, OR5D14, PRSS2, SPATA31F1, RNF7, OR4K2, MAPRE2, H4C15, OR2L13, OR2AK2, LOC107987479, DEFB132, TRIM43B, FAM9B, ZNF724, OR4C46, OR2A5, KRTAP4-1, UGT1A7, GCG,
RORA, CRISP2, OR52E6, OR4C45, OR5M1, CLEC2D, ALPP, LILRB5, KLRB1, ISCA1, CD300LF, OR10Z1, OR9I1, ZC2HC1A, SMIM31, PLCXD2, PTPRQ, OR2A1, PHTF1, SERPINB6, GBP4, DNAJC11, OR5F1, OR6C1, RCAN1,
OR5AC2, DDI2, OR8D2, TAF4B, RNASE6, IFIT3, PRR23B, ZNF775, SLC38A1, OR6F1, KIF4B, MUC15, EPHA7, GALP, CLCA4, PCDHGA7, PKD2L2, PTPRU, TSC22D4, TLR6, CTSO, PPP4R3C, OR4C16, H2AC4, APOL3,
OR8B3, OR51B6, CD200R1, CCDC116, CLEC4C, OR9K2, ORM2, CBR1, KLK1, SLFN12L, CACNB2, AADACL4, FAM241B, RNF26, TECRL, HBQ1, CATSPERG, TMEM156, FAM107B, SELPLG, SENP2, HAVCR1, MYCT1, ZBTB17, DIPK1C,
PRDX5, MAPKAP1, LDB2, SOS1, SREK1IP1, TMT1A, DYSF, BCL2A1, OR13A1, CRISP3, ZPLD1, OR10G9, AKAP4, OR12D3, SGK3, PCDHGA5, RDH16, RBM41, NUP133, CDH20, MTBP, CXCL3, PCDHA2, VWA5A, OR51F1,
RNASE1, SND1, MRPL13, MAPK14, CEP112, MAB21L1, RAMAC, SLITRK6, SPAM1, ARMC3, MAGEB16, WDR43, ADD3, GLIPR1L1, TMPRSS11D, RAB33B, OR2AP1, GJE1, CLRN1, CR1, SCN4B, GSAP, LPIN3, MICA, KLK6,
AGXT, OR7A17, FGF13, MGST2, H2AB2, OR11H7, DHRS7, KRT6C, ZNF212, OR10Q1, PHF11, NLRP12, ERMARD, DYNLT2, KCNH8, RPL15, FAM234B, ZNF260, FSBP, MAML3, CHCHD1, LRR1, PEX7, GPER1, SEMG2,
PDE1A, HLA-DMB, MYSM1, CCDC150, A1CF, SECISBP2, PTGER2, UBL4A, CCDC198, KIR2DL4, OR56B2, MRPL34, ZDHHC18, IBA57, XCL1, XIAP, OR4F15, OR4K1, POLR1A, ATP5MGL, ADAMTS13, SOCS6, UGT1A6, MGP, RABL2A,
LDHA, MTRF1, INTS6L, MAGEB6, PCDHB4, SEMA3E, CDC7, NEIL3, CKMT1B, TSSK4, CDC5L, CASD1, NRAS, AQP9, PRKD2, DNAH7, BAAT, TMEM81, SLC9B1, MBD3L1, CREB3L3, ATAD1, LINC02560, MMP25, HRNR,
FGFR1OP2, TAF9, OR51L1, RNF122, MYH1, CCDC70, TMA16, MTHFD2, MAP2K5-DT, GFAP, OR11L1, SCG2, MAGIX, AKAP3, RNASE7, EPS15, PCDHGA9, B3GALT2, SCGB3A2, DSTN, HMGXB4, TBC1D9, ZNF800, FGL2, ANKRD37,
FMO4, BPNT1, RARB, SLCO1C1, NOX3, OR56B1, ZNHIT3, CYLC1, SLC25A38, ATP6V0D2, PNKD, RNASEH1, MYO7B, CSNK2A2IP, CYP4F8, MBIP, NEUROD4, BUB1B-PAK6, PLPP3, BLTP3B, LOC112694756, VPS36, SELENBP1, RPL29, STT3A,
LRIT2, SMIM26, CHCHD6, FGB, ANAPC4, OR5I1, TLR4, OR4C12, H2AC21, DDX18, SLC48A1, DCAF8, PCDHA9, SNX9, SLC39A3, CPPED1, ENGASE, OPRM1, METTL9, WLS, TMEM215, JTB, MFN1, CCDC180, SERPINA1,
MTERF1, TMEM71, NUP50, PARD3, CLRN3, NUP160, CCR9, TCIM, ASB13, RETNLB, TTC32, AKR1B10, CCDC15, OR8B12, LRRN3, OR4E1, ASB11, TMPRSS11A, EBAG9, CRB1, KRTAP3-3, OR56A3, ASB9, HLA-DQB2, EIF4A3,
OR2T1, TOMM20L, MBLAC1, PAX5, AEBP2, CNGB3, OR4C11, SERPIND1, OR6C65, SIAH1, SLCO6A1, CDS2, ERCC5, HSPB6, ADAM7, ADCK5, RAET1E, CD38, TENT2, RNF24, CXCL10, RTL8C, SAXO1, BEX4, ADRA1B,
TAS2R46, CPAMD8, DEPDC1, WDR18, OR2AJ1, PARP16, SLC10A5, HAND2, RERGL, ZNF239, NPY1R, MSTN, MZT2B, CD1D, PPP2R1B, OR56A4, TRAP1, NDUFB10, H2BC4, MYBPHL, OXGR1, OOSP2, CDK2AP1, C5, ADH7,
MGAT4C, ATG2A, CLN8, SERPINB1, BEST3, SLC9A7, OR1B1, ADI1, NLRC4, GSDMA, MASTL, NTRK3, FASTKD4, ZNF205, NUP42, SSR2, OR2K2, SAMD9L, IGFL4, IRGM, IFIT1B, GSTP1, OR5P3, MYG1, OR7G3,
AMTN, TTI2, LRTM3, ZNF516, ARHGEF12, IL11RA, VAPB, HEBP1, SELENOT, OR4K15, SPACA1, TIE1, UGT3A2, ZNF22, YIPF4, VWA3B, OR8U3, IFI44L, COMMD10, ASPN, OSR2, CEP135, FGFR1, SLC2A9, UGCG,
MRPL44, WDFY1, RIPK2, STX5, SINHCAF, ODAD2, CCDC66, VPS25, SH3D19, FXN, PRXL2C, DEFB107A, TMC1, STX19, SMYD4, OTUD7A, PEX14, MYB, QRFPR, SUDS3, FPR1, BRCA2, RAB27B, LDLR, MYT1,
MYO1E, EXOSC4, ABCA6, ECI2, TLR2, PARD6G, MLC1, TMEM183A, TPK1, FYN, SERINC3, SYNRG, ATL3, GPNMB, COX7A1, CETN3, KLRD1, WFDC9, PKD1L3, CNPPD1, RETREG2, MTMR14, IL9, RCBTB1, TFAP4,
FBXL2, ARTN, HDAC10, ELF2, MRPL50, ACTRT3, TLR1, SLC11A1, CD28, CACNG3, CUL5, ANKRD44, AHCY, SLC12A9, CARD6, ATP5IF1, SYCN, NUBP2, PTPRH, CPNE1, TIAM1, CXCR6, SEPTIN7, NFS1, ROMO1,
RRH, POLR3B, MAK16, VGLL1, SFTPA2, DKC1, GCNT3, CCN2, LCE5A, NBR1, EIF4E, KRT222, CD36, OPN1MW3, ARIH2, CSTPP1, OR5K3, PROK1, GCSH, APLNR, BRMS1L, LRRC19, MBD4, SMIM3, ACBD5,
LPA, CNGA4, SLC38A11, SNAI2, INTS13, OR1J4, PCDHA8, TIMM13, OR6A2, ABHD14A, ABHD14B, ANXA11, DEFB105B, FCER1A, ITK, LZTS1, ATG4A, ITGB6, TAF1B, DNMT3B, CLEC10A, FBXO47, ACADS, CKS1B, CNTF,
AFDN, GLG1, RAD17, BCL2L2, ZSWIM8, UBXN11, PEAR1, ARHGAP29, COPS2, TENT5D, MED21, CFAP107, TMEM270, TAS2R39, DRD3, SLC45A1, PDE6C, OR10D3, PHEX, GCNT1, MEI4, PIGK, LY6G5C, AKAP11, NLRP10,
PUS10, KRR1, GTF2IRD2B, FYB1, OR5C1, TMEM212, PAN3, IFT88, IQCK, SGPP2, NANOS2, CKAP5, ECHDC1, CNRIP1, TMEM167A, CGRRF1, SLC9A2, USP53, JMJD1C, ING3, COMMD2, MUSTN1, ACCSL, KCTD4, C4A,
SLC25A36, CXCR4, PLAC8L1, CYP2J2, NFASC, PTPRB, SLC19A1, ZNF146, TEX29, OR10S1, ZRSR2, DDX11, GPAM, P2RY6, RBM8A, WSCD2, MYO6, GPRC6A, MINPP1, FAIM, TRIM6-TRIM34, SPHK1, GLMN, PMEL, RGS18,
HLTF, SNRNP27, LRRD1, SPCS3, RGSL1, TNRC6B, MAP3K8, DAPP1, CDH17, CDH15, SEMA3C, CPNE2, RBMXL1, ENTHD1, SERPINA2, KLKB1, LCA5L, NUDT21, SAR1A, KIAA1210, NAMPT, GNG11, SCN3A, PLPPR2, GPR87,
OR10X1, TMEM60, CNTNAP2, ANXA10, PDCL3, OR5M8, ZNF830, CLASP1, MAP3K2, CCT6B, DNAJC5G, C1QTNF1, OR13F1, SH2D1B, PRKAA1, CDC34, DMAC2, PCDH10, TMED4, EHBP1, ATP13A4, TRPV2, TACR1, PNMA6F, OR51Q1,
UNC13C, CHRNA6, RPGRIP1L, FSD2, FTO, OR51V1, LRIF1, MYNN, REC114, PROSER3, CKAP2, MCM4, MED28, EYA1, ENKUR, PECAM1, SLK, TPH2, S100A6, PLA2G4D, BOLA1, GPS2, ADAMTS17, FUNDC2, LAMA4,
SUPT3H, PCDHB9, XRCC4, ST3GAL4, TRIM26, TANGO2, SLC24A4, CCDC32, BAIAP2, DUSP16, ZNF121, ST8SIA3, CNOT7, PZP, EFCAB13, SDR16C5, COQ9, CIAPIN1, BLK, CAMSAP3, KLHDC9, ARHGAP28, DGKE, ARHGEF5, MIMS1,
RNMT, HGD, DISP1, MFSD1, PGLYRP3, ERVFRD-1, CIMAP1D, YIPF1, TINAGL1, OR5B2, FAM186A, POU6F2, BIN2, CCDC88B, SAA4, OR5T3, CCR1, MSX2, USP44, MACC1, NUDT11, IL22, HACD4, LAMA1, CST3,
MSMO1, OR8K5, PDSS1, OR5D18, ERMAP, STYX, LGR4, OR8D4, GJD4, YAP1, TIGIT, PNLIPRP1, AKAP7, PINX1, UBA2, DRC11, ARL11, AWAT1, DEFB110, ACBD6, PDZD2, COL8A1, DLC1, PPP2CB, MSR1,
GUCY2F, MSS51, BORCS5, MANSC4, SEMA6D, CTLA4, BMP15, SOCS4, SELENOW, DNAJC5, PPT1, SLC4A4, APOBEC1, MACROH2A1, CD4, PRKCH, SRP72, SDCBP2, CYFIP1, HOPX, ANGPTL3, MAGT1, CA5B, SMC1B, SLC40A1,
VPS39, LRP1B, RPAP2, GPR37, SPAG6, ANKS4B, NDN, HEPHL1, UNC93A, PTTG1, BRDT, OR9A2, MAP2K2, PDPK1, MARCHF1, RPN1, DGAT2L6, SLC34A2, ENAM, DGKB, SHLD1, DNMT1, B3GALT1, PIK3C2G, FAM246A,
LPAR6, WDR20, CCDC47, C3AR1, TRIM28, SERPINA10, RP1L1, SEC24C, ASB14, NFYC, GALNTL6, DCLRE1A, DELE1, ANKFN1, ALDH8A1, NOX1, CEP44, FBXO8, ENTPD4, ANXA13, AARS1, PCDHGA2, CORO1B, PIR, SYCE2,
CD80, SLFN5, POGLUT2, BRIP1, MUSK, PNLDC1, OR52N4, DMRT3, ZNF791, ENO1, GTSF1, PCDHGB7, TPD52L3, OR8U1, RTTN, REPS2, OR9G4, CHRM4, ACACA, TADA2A, TBC1D21, RNASE10, DPEP2, TEDDM1, PHLDB2,
PSMD12, PLET1, PCBD1, KNL1, CCDC181, RBIS, KBTBD12, DCLRE1B, FAM240A, EFCC1, TRIM38, ITGA10, NIPSNAP3A, TESMIN, C1QTNF7, LARS1, CABYR, TAAR8, PIH1D2, ARFGAP1, PGF, YBEY, MCM3AP, TPST1, MEFV,
CTSF, LDHC, SMIM10L1, MCC, RPL35, ZCCHC7, OR5AS1, TGM4, PLPPR5, ZDHHC14, BRCC3, ZNF217, MSH3, FCER2, CD207, OR52A5, ADAM20, GATB, GPR75-ASB3, GPR75, UBE2D3, BBOX1, DCUN1D1, PHF20, TMEM236,
LRRC61, TRHR, FBXO17, GRIN3B, ACTR3B, TNFSF10, UPK1B, KIF2C, OR2A25, ASPRV1, CDHR3, GNAT3, EFCAB6, FMC1-LUC7L2, FLNA, SCOC, SPMAP2L, MYADML2, CIMIP1, ZSCAN21, EFNA2, OR5B12, VPS4A, PPFIBP1, SUN5,
ASTE1, POMT1, CCT8, ELAPOR1, IL33R, FAM32A, UBE2Z, LRRC51, CNOT11, SULF1, PSMB2, ZNF558, SCAMP3, FXYD1, GINS3, COPS3, DTHD1, MAGEC3, NLRP1, HTR1A, YIPF5, M1AP, OR4N5, TTC29, HPGDS,
NUTM2F, TAGAP, CCNT1, SPMIP11, SRMS, WASF3, OR52L1, CNOT6, OR1N1, OR5K4, PDCD10, CUL4B, CLDN10, SLC60A2, DUT, KLHL5, NUBPL, OR52N1, ZFP42, PYM1, TFDP1, TRAPPC5, AWAT2, COQ5, SYT13,
KRT5, UTY, CHCHD4, SUCLG1, ATAT1, PKIB, PASD1, TPPP2, BBS2, OR51B4, TEAD2, OR2L8, PYGO2, LAMTOR3, OR6K6, RIOX2, IL36R, OR5BS1, ENTPD7, KCNH1, SFT2D1, POM121L2, SNX11, AGTR2, MTCL3,
TSPYL4, WHAMM, POLK, LDOC1, CCDC14, COPS6, BCAS3, LNX1, HSPG2, FCHO2, VSIG4, TCEANC, ZNF395, TGDS, BPIFA1, ITCH, IPCEF1, IL22RA2, NDRG2, SLC25A17, PLAAT3, OR2V2, TPRG1, BPIFA3, FUT8,
LLGL1, PPY, OR2W1, OR2J2, COX20, TRMT13, ENO4, CTSC, TICRR, GPR18, TMEM182, KCNJ16, LANCL2, PGAP1, HOXC6, LMTK1, KBTBD3, POC5, ANGPT1, SLC12A6, AASDHPPT, VPS33B, TFB2M, COL5A2, CNST,
OR1D2, WEE1, PHLPP1, EID1, OR2T8, SLC38A3, VARS2, TMEM207, LYSMD4, CBY3, FAM221A, RPLP2, APOOL, BDKRB2, ZUP1, MORN4, BOLA3, SERTAD3, BAZ2B, MARCHF7, TBCCD1, DNAJB11, RPL27A, VIPAS39, FAM13C,
PRR29, ADAMTS20, TSG101, AKT1S1, TRIM7, SLC36A3, PACRG, STK31, TMEM216, TAS2R4, PRKN, SLC25A39, ZFHX4, CARHSP1, HOOK3, PMCH, TACR3, PTK6, RIN3, CACNA2D3, OR8K1, SPINT4, RALGAPA1, CCL27, SHMT2,
PPIP5K1, L1CAM, TSPAN33, ERCC3, OR5AR1, FLG, BTBD8, ELK4, SRPX, GLB1L2, CUBN, SDHAF1, ANXA1, ART3, FABP2, MRPL45, SCGN, PCDHA1, RIMOC1, TKTL2, P2RY13, TMBIM1, SLC46A3, TAAR9, DNAJC12,
TAAR2, CDC20B, PIGBOS1, DERL1, CAMK4, ANTXRL, IGF1, TBC1D15, MPV17, CNN1, RNF167, SLC25A11, AKR1D1, AIM2, MGAT4D, ITGAD, LEO1, KCNA4, SERPINA9, NOM1, NBDY, SELENOI, CREG1, ASAH2, REXO1,
HUS1, FYCO1, IL4R, OIP5, EXD2, FICD, PTCRA, CYTIP, NUSAP1, GGT6, LPIN1, SPIC, YPEL3, CPA2, CPVL, ARFGEF3, CELF6, EVI2A, ATOH7, CHD9NB, TRIM55, SPATA17, PIK3R5, ACER2, ATP2C2,
TRIM23, FAM237A, PLA2G12A, PTPRA, SLC35F5, DIDO1, GID8, PPP1R2C, BTG1, ZNF266, CNTN6, XPOT, NPY, PIGG, PRPS1L1, LOXL2, CCS, ELOB, BRCA1, RNF113A, STAT1, BCL2L14, MTFR2, TMEM219, RSRP1,
AK2, NDUFAF6, RAPGEFL1, ARRDC3, NDUFS7, TGM5, CA14, AGPAT4, ZNF444, OR10AD1, ZNF366, TMF1, FSHB, ZNF189, RIPPLY1, EFNA1, TM4SF4, ASZ1, STAT4, OR8B4, PHF23, RECQL, MOGAT1, PLSCR4, CYP2R1,
RSBN1, RBM17, RPE65, PAQR3, FRA10AC1, CDY2A, IFT122, GOLGA4, CD96, IL18R1, FPGT-TNNI3K, CD83, LIPH, DDI1, RXFP1, KIF27, PFDN4, ELP3, TRIM50, NEK3, DDAH1, EXTL3, GABARAPL1, CDH10, POLDIP3,
LRRC74B, CCDC89, TACC2, SCCPDH, CFAP69, ODF2L, ERMN, MSANTD2, DDX55, GPR171, SLC15A5, KBTBD6, WIPF2, PPM1D, OR6N2, DCN, OR5W2, TIMM17A, DCK, FABP6, VHL, CALML3, SPATA16, DEFB128, KCNU1,
TP63, ENO2, SARNP, OMD, GTPBP4, CSTF2T, CYP4F3, IRGC, CTAG1B, PCTP, ANXA9, BMP5, PAX9, ZFYVE1, SEPTIN12, VWA3A, KLRG1, TARS2, BOC, FBF1, KRTAP3-1, LGALS14, VSNL1, SCO1, DCP2,
ZBBX, RAB21, ABCC5, SPAG16, FOXD1, HEMK1, ADPRM, FBXO25, FJX1, CASP12, PXK, FOXL1, HAPLN2, OR51T1, CREBRF, SYNGAP1, S100Z, LRRC49, SYSRN, PCDHGB6, CDC45, CLIP3, ANO7, ACTR1A, HYAL3,
UNC13D, TLR7, CWC25, MYH7, PLA2G2C, B4GALNT3, KBTBD7, NEK4, CAV3, ICAM2, LVRN, HSP90B1, LIMD1, ADAT3, A1BG, RAB23, CEP152, SCARB1, PPP2R5A, HCN3, MIDEAS, RIOK1, TPR, FOXJ1, GNL2,
ODR4, POLR1D, EHD1, SLFN11, WDPCP, TRIML2, PHYH, THNSL1, BFAR, ERAP1, RPRD2, METTL16, TTC8, EPS8, OR13D1, AGTPBP1, SMN1, SBK2, FAM178B, NAA35, CDKN2A, DYNC2I2, E2F4, TBC1D7, HAPSTR1,
MDFIC2, SMYD3, MFAP5, SRL, AK1, TRAT1, TMEM238L, RPL36AL, PMM2, TMEM186, PDGFRB, RNF11, SYCP2, MSRB2, PNLIPRP2, ZNF511, CBX1, BPI, COLEC12, BCL10, DEFB116, BAG6, GPRC5C, ZFYVE27, SPARCL1,
GPR34, PCDHA5, CES4A, PEX26, SLC26A8, USP25, SLPI, CENPC, DYM, MOB4, LMNA, UBE4A, ADGRF4, HAX1, DPP6, NFKB2, PDE6A, KRT39, RASSF4, TNK1, RTKN2, CCDC154, OR4Q3, VSIG1, MMAB,
NRP2, SKOR1, PCDH17, PEBP4, RRAD, CYP2E1, XAF1, AATF, MARS1, DNAI7, FHL2, UNC93B1, ACP3, RAD51B, ACSM1, FNDC7, SVEP1, ZNF750, ADAM2, POPDC3, LGI4, GCDH, CSRP2, DMTF1, STK25,
LRRC3C, OR5AU1, TXK, MS4A4E, RNF20, NDC80, OLFML1, GOLPH3L, EPPIN, GCFC2, EFCAB12, FARSB, TUSC2, YES1, LIPC, ZNRF1, SLC6A20, RBKS, ADGRV1, PON1, SDHAF4, SNRPE, BABAM2, TENT4B, CFAP206,
PAGR1, RASEF, SCN8A, KRTAP29-1, OR4S2, PCDHGA8, PARN, OR56B4, MMACHC, CNTN5, A4GNT, VIRMA, SLC4A1, TM7SF3, GXYLT2, COX10, PAX1, ZRANB3, POLR3E, LPIN2, EFCAB14, SERPINB13, DHDH, CFHR1, SLC25A31,
PREX2, LPL, CNNM3, WDCP, PCDHGA4, UGT2A3, VDAC2, GBP5, IRAK1BP1, WDR37, ARMC12, USP4, DNAAF10, GSKIP, RHOXF1, RWDD2B, VAT1L, AQP4, ACAD10, TTLL2, ACTG2, COPA, GNGT1, PRKCSH, NMS,
SKA3, TUB, MEI1, MRPL57, PCDHB7, FAM3D, SVIP, SAMSN1, WARS2, G6PC3, OR13C8, PPP1R2B, ZBP1, TOMM34, RUNX1, CPA4, LONP1, FKBP6, GRK5, NEK9, SESN3, DPAGT1, GORAB, PALMD, ABCC9,
NAPEPLD, KLK12, WDHD1, PRKAR2A, JARID2, USPL1, MRPL24, MRPL23, TIMM21, SBSN, SPAST, MOB1A, TTC1, HYPK, IL5RA, FZR1, DNAH12, CLCN7, RUNX2, USP9Y, HCAR3, PLXNA2, S100A9, ZBTB14, IDS,
TMEM268, PCDH20, LCP2, PLP2, EGF, ZMPSTE24, SLC39A12, ITSN2, SPINK14, PDZD9, RBM47, BLMH, OR6S1, PRRG4, METTL21C, AIG1, MMS22L, SFSWAP, SEC22B, PLEKHH2, DPPA3, CSRP1, RPH3AL, PLB1, FYTTD1,
RUBCN, ZBTB7A, DEFB136, WNK3, SPINK9, CES3, LCA5, RHOBTB1, OTOA, RPTN, ZNF233, FAM3B, ALG1, KCTD14, GDPD2, CREB3L2, PRAF2, FLG2, MIS18A, BRAF, GPR156, CTF1, CORO1A, DBR1, CDH9,
POM121L12, SLC44A4, TDRD7, MEAK7, CAPZB, ZBTB12, UNG, CSGALNACT2, SPDYE21, DLX6, EPCIP, EMC7, PMPCB, TMEM94, ZC2HC1C, DPP4, MEIOC, MAN1A1, CSF3R, PPP1R3A, CDKAL1, KXD1, FKBP8, KDM5B, OTOR,
PXYLP1, PLOD1, SCARB2, CBR3, IL17F, MMP27, NFAM1, SOWAHC, CAV2, PRPF19, KCND3, GBP2, SEPTIN10, DNAJC19, ACAN, CABLES1, SCN2A, FAM174A, ISL1, JAKMIP1, WDR77, AK8, ZXDC, OVGP1, TEK,
TAFA5, H1-8, ZNF672, MX1, PPIE, ERICH5, RSAD2, PARP11, CTDP1, RBM7, GTF2H5, CCL4L2, MEN1, CMPK1, SERAC1, ANAPC1, HGH1, FABP1, INSIG2, MARCHF6, PSEN1, SLC10A6, GNG10, IMPDH2, GDF10,
TMIGD1, CALCRL, PDCD11, VCAM1, TEX36, NKX2-5, ATP5MK, CFAP299, DYNC1LI1, PLA2G4E, NDUFA12, DDX1, UMOD, PRPF40B, FMO1, NPHS2, PDE8B, P2RX6, GPR137B, GJA8, BBX, ELOVL2, TTC36, ACMSD, CA8,
ZBTB11, OPALIN, LLPH, SCNN1G, CCDC42, SRRM2, MS4A7, DAPK1, IFT56, MSMP, CHST13, CERS4, GAL3ST3, ZFP69, TCF15, LRRC66, TRIM45, MEIKIN, GK2, CD59, ULK4, PCDHGB2, LYZL2, RPAP1, ARHGAP9,
SULT1B1, MRGPRG, MRPS14, MRGPRD, NUP43, SPAG8, THEMIS, VBP1, NANOG, GLIPR1L2, SLC38A5, LY9, KPNA1, OR5AP2, LZTFL1, SEC14L5, DNAH5, MCF2L, KCNK13, CACNA1D, LIX1L, MED24, DOT1L, GPHN, COMMD6,
NADK, NOAZFP, TMX1, FHIP2A, MAPK1IP1L, LYZL6, PIGS, TELO2, PDCD1LG2, ERICH3, OGFRL1, TFIP11, OR51F2, EPX, GNB2, BIRC3, CCZ1B, PISD, HNF4G, DAW1, OXSM, ASB12, SYBU, GPR82, YPEL5,
CAVIN2, RFLNA, SH3RF2, ZCCHC4, YWHAZ, S1PR5, CEL, MAP3K19, LIN7A, TMEM50A, PCDHGB1, PFKM, JKAMP, RBBP9, CAPZA1, MS4A8, SBDS, ADAM28, POLR2K, DNAL4, ELOA, KMO, POLR1B, OR10P1, DRC11L,
RAPGEF5, RGS3, EXOC2, MDH1B, FASTKD2, GSTK1, TCF19, ST7L, PCP4, CLIC6, UBAP2L, TBXAS1, ANKRD40, RPAP3, MAGOHB, UQCRB, IKZF2, N4BP2, SCGB3A1, BRINP1, BGLAP, BTBD6, PAQR5, DPYSL3, PPM1F,
PLA2G7, BHMT, ETV1, RAG2, TMEM203, EFHC1, AKR7L, SLC66A1, SMIM13, GLO1, DNAH8, CDH23, DEFB103B, SPINT1, ACAD9, EPHX3, AKAP14, LGI3, SPHKAP, KIAA2012, DNASE1, SH2D4A, IFT27, ADAM18, RBCK1,
ARMCX5, GPRASP1, IMMT, CLEC3A, PAPOLB, CLDND2, AMOTL1, RBBP5, ALDH3A1, ERICH1, MAD1L1, SNAP25, NUDT1, MTHFD1, SLC9A9, ZNF496, PCDHA13, RPUSD2, VPREB1, TRAPPC3L, RDH13, TMC3, NHLRC2, ATP6V1E1, CSNK2A2,
SPPL2A, PES1, FHIP1A, SHOC1, PLD2, DYNC1I1, NUPR1, DKK4, WDR74, ADRA1A, CELA1, MFAP4, EFNA4, LY6E, MRLN, CDR2L, TFAP2B, SLC27A4, DPY30, POFUT3, PLA2G4A, SLC9A1, MTFR1, TMEM200C, SLC35F6,
EPSTI1, UXT, PCNA, DCAF17, CENPL, RPS6KA5, TM4SF20, METTL8, RCAN2, DARS2, PLA2G2A, NDUFA9, RDH8, MAPK8, TMEM161A, ST6GALNAC1, ZFPM1, ACBD7, PHTF2, PNISR, MCFD2, RNASE9, TMEM139, DTD2, ZNF345,
TDRD9, TMX3, ALDH3A2, SLC67A1, DPH2, UFSP1, TG, CLEC4D, TCF7L2, TNPO2, RAB35, GPD1L, PTPN21, CMC2, SLC19A3, CENPN, TREML2, CRAMP1, NOL7, GALNT18, VEPH1, NANOS3, SPG11, ASCL3, CCL5,
ABCA9, DGCR6L, PSD4, SCO2, SPATA45, KCNS1, IVNS1ABP, COX7B2, CPB1, SYNJ2BP, XKR6, GPD2, FAM161B, COQ6, GCC1, OLFM3, KRT28, MICU3, TNN, ATIC, NUP98, SMC4, DHRS2, IFT80, PGAP2,
LMNB2, CASK, MUC20, RSPH3, SLC23A3, ALDH3B2, TRMT10A, ZBTB24, MFSD8, ARVCF, ABHD18, RNF148, CHGA, TSPAN6, PROX1, TOMM22, COL3A1, XRCC5, LYN, ZFP90, FCF1, RBPMS2, ANKRD34B, AREL1, COXFA4,
CYTH4, TEX51, HMGCS2, MRPS18B, PPP1R10, TMEM70, RBMXL3, SPAG5, FTMT, CD55, MCCC2, CRTAM, MPZL3, CASR, RAB2A, ZNF12, DPH1, SLC11A2, SYTL5, CCR3, ABCF3, PCCB, TNFRSF11B, GTF3A, SLC22A13,
SHROOM4, DSPP, DNPH1, C8B, SMIM8, SCFD1, RBP3, EDA, SPAG4, DROSHA, EIF4E2, TMEM179B, IL20, CMTR2, RPLP1, TEX50, MMP14, HMGXB3, FAM170B, PSCA, PRR32, CSMD2, SMIM10L2B, CYP7B1, GPRASP2,
LEPROTL1, OGFR, SPOPL, LRGUK, RIPPLY3, CCL23, MIB1, NFU1, GHITM, EXT1, PSMA2, MRPL32, RBPJL, ABCA4, BRS3, PIGF, TPTE, STYXL2, CDC42EP3, HSD17B3, TSPAN32, SMARCB1, PBX4, PRKRIP1, CDK8,
IL2, MFSD6L, B3GLCT, THOC2, GK5, XXYLT1, HDAC8, RECK, MAPK10, TFEC, CENPO, PTRHD1, RAB3IL1, MRPL47, IL36RN, ST3GAL3, SMIM43, CD24, ZBTB33, AKR1E2, CCNB1, IRF7, OTOS, AIF1, BANF2,
LUZP2, CTSK, NELL1, PKD1L1, SYNPO2, A3GALT2, MOGAT2, GPR174, GAB3, EPGN, ERC1, BCHE, TGFB3, E2F7, RGS21, RLIG1, SPIRE2, VAMP1, HEATR3, CDH19, NUDT16, MED6, GIMD1, PPP3CB, ITFG2,
TMEM86B, CILP, NHLH1, SIN3B, CLEC1A, MAGEB5, RCC1, THEM4, AGBL2, FABP12, ARRDC2, COG3, PLEKHD1, SEC14L2, NHERF4, PRR30, TTF2, C1D, MTA3, PIK3CG, CIAO3, PLAC1, OR10W1, HAVCR2, NEK11,
TIPRL, RGN, IFFO2, RND1, USP13, UCMA, MINDY4, OR52I1, FLII, SMIM17, SEC22C, ATP6V0A1, PSMA7, DMBT1, COX18, ACOXL, RNF103-CHMP3, FYRD1, FLRT3, PRSS55, ASPA, OR8A1, DYNLRB1, PRXL2A, INTS15,
NSUN3, APLF, MRPS10, YPEL4, NUMA1, ATP5F1E, OR10G2, FGF9, DHFR, SYT4, MTM1, ATP6V0A4, SKIDA1, OASL, USP48, OTOP3, ACRV1, PDK4, ACKR4, NAPG, OR5B21, NHLH2, H1-1, OR10J5, KCTD6,
CCDC146, P4HA2, DPEP2NB, DPY19L3, TRAPPC6A, B4GAT1, ZFP57, FMNL3, TNKS2, FGG, RASA4B, OR2D2, CD46, CIMAP3, ZSCAN22, MBL2, WWP1, DNAAF6, PDIA6, ICOS, CHL1, PABPC5, SPESP1, MMD2, DTWD1,
FAM227B, SERPINF2, ERRFI1, RBMS2, PNPO, MRPS15, GORASP2, FANCI, NKD1, IST1, PRR5L, TYRP1, RIBC2, ZNF878, SLC25A27, PKLR, DNAJC24, CERKL, LRRC46, NEUROD1, OR4P4, TGFBRAP1, SLCO4C1, PHOX2B, CCDC51,
INTS2, TMA7, SVIL, DSG2, MSH4, LSM4, EIF3H, MYL1, SPMIP2, TRPC5OS, CXADR, SLC9A4, REEP2, SUMF2, SLC45A2, SRPK2, SORBS2, ABCB1, SPINK13, HJV, XCR1, UPRT, ITGAM, POF1B, APOB,
CPAP, ZG16, GADL1, HDAC9, CLEC4M, KDF1, RPS6KA3, CASP2, VEZT, PARP8, FAM124B, IMPG2, ZC3H12D, MMP3, ST8SIA4, ADCYAP1, DLK2, SLC61A1, TXNL4A, CCNB3, LYG2, GLRA2, DDX59-AS1, FLRT2, EHHADH,
FANCE, FAM229B, CEPT1, DRAM2, ARL8A, SH2D1A, TEX19, GLOD4, DMD, INO80C, MRM3, PLA2G1B, MBNL1, MYADM, OR10A2, CYP8B1, CCDC83, SDF2, PLG, HSPA14, SLC12A8, MSANTD7, SLC29A1, UBE3C, ARMC2,
PCDHGA1, ZNF623, BCL11B, APRT, NAPSA, SASH3, GCN1, STK11IP, URM1, ITPR1, ANKRD55, SALL2, GRPEL2, PLK4, ALKBH5, DIAPH3, PPP6R2, MOSMO, LSM8, ZPR1, CYP7A1, TRMT2B, CCM2L, ZNF711, DDX27
